neuromuscular junction disease
Homo sapiens, DISEASES (Jensen lab), knowledge channel; confidence from 1 to 5

A neuromuscular disease that is characterized by the disfunction of conduction through the neuromuscular junction.

Identifier: DOID:439
Synonyms: neuromuscular junction diseases; Neuromuscular Junction Disorder; neuromuscular junction disorders; Neuromuscular Junction Toxic Disorders; Neuromuscular Transmission Disorder; neuromuscular transmission disorders
Parent terms: is a neuromuscular disease
Child terms with annotated genes: congenital myasthenic syndrome (26)

Genes annotated directly (1):
- PLEC (plectin): confidence 5, MedlinePlus

Genes annotated directly: confidence 4, UniProtKB-KW (13):
SNAP25, SLC25A1, SYT2, MYO9A, ALG2, LRP4, SLC5A7, ALG14, VAMP1, COL13A1, DPAGT1, PREPL, SLC18A3

Genes annotated directly: confidence 5, MedlinePlus | confidence 4, UniProtKB-KW (12):
AGRN CHAT CHRNA1 CHRNB1 CHRND CHRNE COLQ DOK7 GFPT1 MUSK RAPSN SCN4A
